spectrin-associated cytoskeleton
Canis lupus familiaris, Gene Ontology annotations

The part of the cytoskeleton composed of spectrin, protein 4.1 and ankyrin. Spectrin-associated cytoskeleton is associated with the plasma membrane.

Identifier: GO:0014731
Parent terms: is a cytoskeleton
Aspect: cellular component
Evidence codes: IEA electronic annotation; ISS sequence or structural similarity

Genes annotated directly (1):
- RHBG (Rh family B glycoprotein): located in, ISS; IEA

Genes annotated directly: located in, IEA (4):
ANK1, DMTN, SPTA1, SPTB
